Compound: WAY-358819
Species: Homo sapiens
Database: Probes & Drugs

Targets (11):
- FFP: biochemical pActivity 4.2
- TGR: biochemical pActivity 4.05
- ALOX12 (arachidonate 12-lipoxygenase, 12S type): biochemical pActivity 5.6
- AMPC: biochemical pActivity 6.2
- FBXO3 (F-box protein 3): biochemical pActivity 5.45
- GAA (alpha glucosidase): biochemical pActivity 5.05
- DDIT3 (DNA damage inducible transcript 3): biochemical pActivity 5.39
- KDM4E (lysine demethylase 4E): biochemical pActivity 4.55
- LAP (Laryngeal adductor paralysis): biochemical pActivity 4.56
- FTL (ferritin light chain): biochemical pActivity 4.3
- RORC (RAR related orphan receptor C): biochemical pActivity 4.8
